GO term: protein folding
Species: Xenopus tropicalis
Database: Gene Ontology annotations
Description: The process of assisting in the covalent and noncovalent assembly of single chain polypeptides or multisubunit complexes into the correct tertiary structure.
Identifier: GO:0006457
Parent terms: is a cellular process; part of protein maturation
Child terms with annotated genes: 'de novo' protein folding (4); protein folding in endoplasmic reticulum (5); protein refolding (22)
Aspect: biological process
Evidence codes: IBA biological aspect of ancestor; IEA electronic annotation; ISS sequence or structural similarity

Genes annotated directly (1):
- dnajb14 (DnaJ heat shock protein family (Hsp40) member B14): acts upstream of or within, ISS | involved in, IBA

Genes annotated directly: acts upstream of or within, IEA (20):
clpx, cwc27, dnaja1, dnaja2, dnaja3, dnaja4, dnaja4.2, dnajb1, dnajb11, grpel1, grpel2, hsp90aa1.2, hspa9, mesd, mkks, pfdn5, ppil1, ppil2, ppil3, vbp1

Genes annotated directly: acts upstream of or within, IEA | involved in, IBA (38):
ppic, cct4, hspd1, ppig, hsp90b1, cct2, cct3, LOC100488106, dnajc25, tcp1, pfdn1, tbcd, pfdn6, pfdn2, cct7, dnajb4, hspe1, ppih, ppif, pfdn4, LOC100496569, cct8, trap1, calr3, ppia,
ppie, dnajb5, hsp90ab1, nktr, canx, dnajb13, hsp90aa1, cct5, ppib, clgn, cdc37, calr, cct6a

Genes annotated directly: involved in, IBA (38):
ahsa1, arl2, dnajb12, dnajc18, dnajc5, dnlz, erp44, fkbp10, fkbp1a, fkbp1b, fkbp8, fkbp9, hspa4, hsph1, LOC100492768, nudc, nudcd2, nudcd3, p4hb, pdcl3, pdia2, pdia3, pdia4, pdia5, pdilt,
ppid, ptges3, ptges3l, qsox1, qsox2, st13, tbca, tbcc, ttc4, txndc5, unc45a, unc45b, zpr1

Further genes annotated to more specific terms (26):
selenof, dnajc3, hspa5, dnajc10, pbdc1, ero1a, ero1b, LOC100489058, cryab, hsp30e, cryaa, hspa2, hspb2, hspa1a, LOC100489207, hspb6, dnajc2, hsp70, telo2, hspa8, hspa1l, hsp30d, hspb1, XB22063322, hspa1b,
hspa13
